Organism: Xenopus tropicalis
Source: Gene Ontology annotations
Aspect: molecular function
Evidence codes: IBA biological aspect of ancestor

Genes annotated directly: enables, IBA (8):
dnajc10, clul1, dnajc3, XB22063322, dnajb11, bag6, clu, dnajb9

GO term: misfolded protein binding
Binding to a misfolded protein.
Identifier: GO:0051787
Parent terms: is a protein binding
